Set: Amaurosis fugax
Species: Homo sapiens
Database: Enrichr library Rare Diseases GeneRIF Gene Lists
Set type: genes associated with a disease
Resource: https://www.ncbi.nlm.nih.gov/gene/about-generif

Genes (10):
ALOX15B, F5, GIP, GIPR, MTHFR, PPARG, RXRA, SCN1A, SPP1, TLR4
